Organism: Gallus gallus
Source: miEAA, miRBase Seed family mature

microRNAs (1):
- gga-miR-1565

microRNA set: GAGGGUC
